# ZNF101

Organism: Homo sapiens
Source: miEAA, miRTarBase mature

microRNAs (107):
- hsa-miR-1178-3p
- hsa-miR-1227-3p
- hsa-miR-1234-3p
- hsa-miR-1260b
- hsa-miR-1295b-5p
- hsa-miR-1303
- hsa-miR-1304-3p
- hsa-miR-1306-5p
- hsa-miR-1307-3p
- hsa-miR-1827
- hsa-miR-1912-3p
- hsa-miR-193b-5p
- hsa-miR-197-3p
- hsa-miR-203b-3p
- hsa-miR-2114-5p
- hsa-miR-219b-3p
- hsa-miR-302f
- hsa-miR-3148
- hsa-miR-3157-5p
- hsa-miR-3175
- hsa-miR-3187-3p
- hsa-miR-3190-3p
- hsa-miR-3190-5p
- hsa-miR-3664-3p
- hsa-miR-3691-3p
- hsa-miR-378a-5p
- hsa-miR-3926
- hsa-miR-3929
- hsa-miR-4252
- hsa-miR-4257
- hsa-miR-4284
- hsa-miR-4292
- hsa-miR-4308
- hsa-miR-4433a-3p
- hsa-miR-4435
- hsa-miR-4478
- hsa-miR-4486
- hsa-miR-4491
- hsa-miR-4537
- hsa-miR-4634
- hsa-miR-4635
- hsa-miR-4638-5p
- hsa-miR-4641
- hsa-miR-4649-3p
- hsa-miR-4649-5p
- hsa-miR-4657
- hsa-miR-4680-5p
- hsa-miR-4690-3p
- hsa-miR-4695-5p
- hsa-miR-4701-5p
- hsa-miR-4716-5p
- hsa-miR-4722-5p
- hsa-miR-4755-3p
- hsa-miR-4768-3p
- hsa-miR-4772-3p
- hsa-miR-4781-3p
- hsa-miR-4793-3p
- hsa-miR-483-5p
- hsa-miR-485-5p
- hsa-miR-498-5p
- hsa-miR-5004-5p
- hsa-miR-508-5p
- hsa-miR-510-5p
- hsa-miR-512-5p
- hsa-miR-5186
- hsa-miR-548ac
- hsa-miR-548as-3p
- hsa-miR-548bb-3p
- hsa-miR-548d-3p
- hsa-miR-548h-3p
- hsa-miR-548s
- hsa-miR-548z
- hsa-miR-550b-2-5p
- hsa-miR-5685
- hsa-miR-5695
- hsa-miR-576-3p
- hsa-miR-588
- hsa-miR-6124
- hsa-miR-6165
- hsa-miR-6512-3p
- hsa-miR-661
- hsa-miR-665
- hsa-miR-6720-5p
- hsa-miR-6729-5p
- hsa-miR-6731-5p
- hsa-miR-6741-3p
- hsa-miR-6790-3p
- hsa-miR-6791-5p
- hsa-miR-6808-5p
- hsa-miR-6821-3p
- hsa-miR-6833-5p
- hsa-miR-6847-5p
- hsa-miR-6849-3p
- hsa-miR-6856-3p
- hsa-miR-6884-5p
- hsa-miR-6890-3p
- hsa-miR-6893-5p
- hsa-miR-7107-5p
- hsa-miR-7158-3p
- hsa-miR-7160-5p
- hsa-miR-766-3p
- hsa-miR-7703
- hsa-miR-8085
- hsa-miR-8086
- hsa-miR-873-5p
- hsa-miR-939-3p
- hsa-miR-940
